# CFTR activity in the plasma membrane

Organism: Rattus norvegicus
Source: Wikipathways, Enrichment Map gene sets

Genes (15):
Cftr, Ezr, Nherf1, Nherf2, Pdzk1, Plcb1, Plcb2, Plcb3, Plcz1, Ppp2ca, Prkaa2, Prkaca, Prkcg, Rack1, Snap23

Identifier: WP1488
